Organism: Drosophila melanogaster
Source: Alliance of Genome Resources disease annotations
Evidence codes: IEA electronic annotation

Associated genes (1):
- hay (haywire): implicated via orthology, IEA based on ERCC3 (Hsa)

Disease: photosensitive trichothiodystrophy 2
A photosensitive trichothiodystrophy that has material basis in homozygous or compound heterozygous mutation in the ERCC3 gene on chromosome 2q14.3.
Identifier: DOID:0111869
Synonyms: TTD2
Parent terms: is a autosomal recessive disease; is a photosensitive trichothiodystrophy
